Organism: Mus musculus
Source: MSigDB 2026.2.Mm, Mammalian Phenotype Ontology

Members (87):
- Acan (aggrecan)
- Acp5 (acid phosphatase 5, tartrate resistant)
- Aff4 (AF4/FMR2 family, member 4)
- Aktip (AKT interacting protein)
- Axin1 (axin 1)
- Brd7 (bromodomain containing 7)
- Cacna1c (calcium channel, voltage-dependent, L type, alpha 1C subunit)
- Ccn3 (cellular communication network factor 3)
- Cfd (complement factor D)
- Chrna2 (cholinergic receptor nicotinic alpha 2 subunit)
- Col1a2 (collagen, type I, alpha 2)
- Cpap (centrosome assembly and centriole elongation protein)
- Crkl (Crk like proto-oncogene, adaptor protein)
- Cx3cr1 (C-X3-C motif chemokine receptor 1)
- Cysltr2 (cysteinyl leukotriene receptor 2)
- Dact1 (dishevelled-binding antagonist of beta-catenin 1)
- Dll3 (delta like canonical Notch ligand 3)
- Dmrt2 (doublesex and mab-3 related transcription factor 2)
- Dusp4 (dual specificity phosphatase 4)
- Eng (endoglin)
- Epha2 (Eph receptor A2)
- Etl4 (enhancer trap locus 4)
- Fgf3 (fibroblast growth factor 3)
- Fgf9 (fibroblast growth factor 9)
- Fgfr1 (fibroblast growth factor receptor 1)
- Fgfr2 (fibroblast growth factor receptor 2)
- Fgfr3 (fibroblast growth factor receptor 3)
- Gdf11 (growth differentiation factor 11)
- Glg1 (golgi apparatus protein 1)
- Gt(ROSA)26Sor (gene trap ROSA 26, Philippe Soriano)
- Helq (helicase, POLQ-like)
- Hotair (HOX transcript antisense RNA (non-protein coding))
- Hoxb13 (homeobox B13)
- Hoxc10 (homeobox C10)
- Hoxc13 (homeobox C13)
- Hoxd9 (homeobox D9)
- Jag2 (jagged 2)
- Krt90 (keratin 90)
- Lfng (LFNG O-fucosylpeptide 3-beta-N-acetylglucosaminyltransferase)
- Lox (lysyl oxidase)
- Lrp6 (low density lipoprotein receptor-related protein 6)
- Map3k4 (mitogen-activated protein kinase kinase kinase 4)
- Mecom (MDS1 and EVI1 complex locus)
- Mllt10 (myeloid/lymphoid or mixed-lineage leukemia; translocated to, 10)
- Mta1 (metastasis associated 1)
- Ndc1 (NDC1 transmembrane nucleoporin)
- Nkx3-2 (NK3 homeobox 2)
- Nog (noggin)
- Noto (notochord homeobox)
- Npr3 (natriuretic peptide receptor 3)
- Nrarp (Notch-regulated ankyrin repeat protein)
- Parp4 (poly (ADP-ribose) polymerase family, member 4)
- Pax1 (paired box 1)
- Pcsk5 (proprotein convertase subtilisin/kexin type 5)
- Pde5a (phosphodiesterase 5A, cGMP-specific)
- Pex3 (peroxisomal biogenesis factor 3)
- Phex (phosphate regulating endopeptidase homolog, X-linked)
- Pkdcc (protein kinase domain containing, cytoplasmic)
- Plagl1 (pleiomorphic adenoma gene-like 1)
- Pole4 (polymerase (DNA-directed), epsilon 4 (p12 subunit))
- Porcn (porcupine O-acyltransferase)
- Ppp5c (protein phosphatase 5, catalytic subunit)
- Ror2 (receptor tyrosine kinase-like orphan receptor 2)
- Rpl24 (ribosomal protein L24)
- Rpl38 (ribosomal protein L38)
- Rps7 (ribosomal protein S7)
- Sfn (stratifin)
- Sfrp2 (secreted frizzled-related protein 2)
- Slc29a3 (solute carrier family 29 (nucleoside transporters), member 3)
- Slx4 (SLX4 structure-specific endonuclease subunit)
- Sox11 (SRY (sex determining region Y)-box 11)
- Sp8 (trans-acting transcription factor 8)
- Sytl1 (synaptotagmin-like 1)
- T (brachyury, T-box transcription factor T)
- Tacc3 (transforming, acidic coiled-coil containing protein 3)
- Trim61 (tripartite motif-containing 61)
- Tshr (thyroid stimulating hormone receptor)
- Twsg1 (twisted gastrulation BMP signaling modulator 1)
- Tyrobp (TYRO protein tyrosine kinase binding protein)
- Vstm2a (V-set and transmembrane domain containing 2A)
- Wls (wntless WNT ligand secretion mediator)
- Wnt3a (WNT family member 3A)
- Wnt5a (WNT family member 5A)
- Xaf1 (XIAP associated factor 1)
- Zbtb16 (zinc finger and BTB domain containing 16)
- Zic3 (zinc finger protein of the cerebellum 3)
- Zmynd8 (zinc finger, MYND-type containing 8)

Gene set: MP_ABNORMAL_CAUDAL_VERTEBRAE_MORPHOLOGY
any structural anomaly of the bony segments of the coccyx or tail
Exact source: MP:0002759
